Organism: Mus musculus
Source: Alliance of Genome Resources disease annotations
Evidence codes: IEA electronic annotation

Associated genes (1):
- Nr4a3 (nuclear receptor subfamily 4, group A, member 3): implicated via orthology, IEA based on NR4A3 (Hsa)

Disease: extraskeletal myxoid chondrosarcoma
A chondrosarcoma that is located in exclusively soft tissue and that is characterized by the presence of chondroblast-like cells in a myxoid stroma and a multinodular growth pattern.
Identifier: DOID:4549
Synonyms: EMC; extraosseous chondrosarcoma; myxoid extraosseous chondrosarcoma; TAF15-RELATED CONDITION
Parent terms: is a chondrosarcoma
